Set: negative regulation of axon extension
Species: Homo sapiens
Database: Harmonizome dataset GO Biological Process Annotations 2025
Description: Any process that stops, prevents, or reduces the frequency, rate or extent of axon outgrowth. (Gene Ontology, GO_0030517)
Link: http://amigo.geneontology.org/amigo/term/GO:0030517
Set type: biological process
Association: gene-biological process associations from curated gene annotations
Measurement: association by literature curation

Genes (16):
- BCL11A (BCL11 transcription factor A)
- CDKL3 (cyclin dependent kinase like 3)
- DIP2B (DIP2 acetate--CoA ligase B (putative))
- KIAA0319 (KIAA0319)
- MAG (myelin associated glycoprotein)
- METAP2 (methionyl aminopeptidase 2)
- MT3 (metallothionein 3)
- PTPRS (protein tyrosine phosphatase receptor type S)
- RNF6 (ring finger protein 6)
- RTN4 (reticulon 4)
- RTN4R (reticulon 4 receptor)
- SEMA3G (semaphorin 3G)
- SEMA5A (semaphorin 5A)
- SEMA6C (semaphorin 6C)
- SEMA6D (semaphorin 6D)
- TRIM46 (tripartite motif containing 46)
